Organism: Gallus gallus
Source: Gene Ontology annotations
Aspect: biological process
Evidence codes: IBA biological aspect of ancestor; IEA electronic annotation

Genes annotated directly (1):
- USF3 (upstream transcription factor family member 3): involved in, IBA; IEA

Genes annotated directly: involved in, IEA (19):
- FOXA2 (forkhead box A2)
- PPP2CA (protein phosphatase 2 catalytic subunit alpha)
- DSG2 (desmoglein 2)
- FOXA1 (forkhead box A1)
- A0A8V0X885
- FBXO11 (F-box protein 11)
- PTEN (phosphatase and tensin homolog)
- OVOL3 (ovo like zinc finger 3)
- SPRY2 (sprouty RTK signaling antagonist 2)
- LDLRAD4 (low density lipoprotein receptor class A domain containing 4)
- SPRED1 (sprouty related EVH1 domain containing 1)
- DAB2IP (DAB2 interacting protein)
- VASN (vasorin)
- SPRY1 (sprouty RTK signaling antagonist 1)
- ZNF750 (zinc finger protein 750)
- EPHA4 (EPH receptor A4)
- SFRP2 (secreted frizzled related protein 2)
- ADIPOR1 (adiponectin receptor 1)
- SFRP1 (secreted frizzled related protein 1)

Further genes annotated to more specific terms (3):
- NOG (noggin)
- TGFB2 (transforming growth factor beta 2)
- TSPAN18 (tetraspanin 18)

GO term: negative regulation of epithelial to mesenchymal transition
Any process that decreases the rate, frequency, or extent of epithelial to mesenchymal transition. Epithelial to mesenchymal transition where an epithelial cell loses apical/basolateral polarity, severs intercellular adhesive junctions, degrades basement membrane components and becomes a migratory mesenchymal cell.
Identifier: GO:0010719
Parent terms: is a regulation of epithelial to mesenchymal transition; is a negative regulation of cell differentiation; is a negative regulation of multicellular organismal process
Regulates: negatively regulates epithelial to mesenchymal transition
Child terms with annotated genes: negative regulation of cardiac epithelial to mesenchymal transition (2); negative regulation of neural crest formation (1)
